Compounds and their targets, Probes & Drugs
Organism: Homo sapiens
Each line gives the genes, then the name.

FASN (biochemical pActivity 4.0) -> SAHO2
FASN (biochemical pActivity 4.23; cellular pActivity 4.49) -> (±)-C75
FASN (biochemical pActivity 4.31) -> ASPIDINOL
FASN (biochemical pActivity 4.41) -> SAHO
FASN (biochemical pActivity 5.04) -> (E/Z)-Ginkgolic acid C17:2
FASN (biochemical pActivity 5.21); AKR1B1 (biochemical pActivity 4.72) -> AVICULARIN
FASN (biochemical pActivity 5.52) -> PD182206
FASN (biochemical pActivity 5.85) -> PD182205
FASN (biochemical pActivity 5.94) -> WAY-647136
FASN (biochemical pActivity 6.67; cellular pActivity 7.05) -> FT113
FASN (biochemical pActivity 7.22; cellular pActivity 7.22) -> TVB-3166
FASN (biochemical pActivity 7.41); CYP2C9 (biochemical pActivity 5.1) -> PD134316
FASN (biochemical pActivity 7.58; cellular pActivity 7.58) -> TVB-2640
FASN (biochemical pActivity 7.8) -> GSK837149A
FASN (biochemical pActivity 8.0) -> FAS-IN-1
FASN (cellular pActivity 4.0) -> (10E,12Z)-octadecadienoic acid
FASN (cellular pActivity 7.75) -> TVB-3664
FASN (inhibitor; biochemical pActivity 6.49; cellular pActivity 6.74) -> BI 99179
FASN (inhibitor; biochemical pActivity 7.28; cellular pActivity 7.02) -> Denifanstat
FASN (inhibitor; biochemical pActivity 8.11) -> GSK2194069
FBA (biochemical pActivity 4.35); KMT2A (biochemical pActivity 5.3); MEN1 (biochemical pActivity 5.3) -> PD229989
FBA (biochemical pActivity 4.4) -> WAY-304871
FBA (biochemical pActivity 4.4); MAPT (biochemical pActivity 5.4); LMNA (biochemical pActivity 7.4) -> PD233742
FBA (biochemical pActivity 4.4); RORC (biochemical pActivity 7.0) -> PD226621
FBA (biochemical pActivity 4.4); SIGMAR1 (biochemical pActivity 8.17); AMPC (biochemical pActivity 5.65) -> lassbio-724
FBA (biochemical pActivity 4.45) -> Acetylsulfamerazine
FBA (biochemical pActivity 4.5) -> WAY-388362
FBA (biochemical pActivity 4.5) -> PD226156
FBA (biochemical pActivity 4.5); TSHR (biochemical pActivity 7.6) -> PD233134
FBA (biochemical pActivity 4.55) -> METHOXYAMINE
FBA (biochemical pActivity 4.55) -> PD231398
FBA (biochemical pActivity 4.55) -> N-(pyrimidin-2-yl)benzenesulfonamide
FBA (biochemical pActivity 4.6) -> FLUMEQUINE
FBA (biochemical pActivity 4.6); HRH4 (biochemical pActivity 6.6; cellular pActivity 6.4); HRH3 (agonist, antagonist; biochemical pActivity 8.3; cellular pActivity 8.3) -> IMPENTAMINE
FBA (biochemical pActivity 4.6); MAPT (biochemical pActivity 4.75) -> CEFMETAZOLE SODIUM
FBA (biochemical pActivity 4.65) -> WAY-332437
FBA (biochemical pActivity 4.65); FTL (biochemical pActivity 4.3) -> GERANYLGERANOIC ACID
FBA (biochemical pActivity 4.65); KMT2A (biochemical pActivity 5.55); MEN1 (biochemical pActivity 5.55) -> CGS 35066
FBA (biochemical pActivity 4.7) -> HMPG
FBA (biochemical pActivity 4.7) -> WAY-637483
